Transcription factor: NHLH2 (nescient helix-loop-helix 2)
Species: Homo sapiens
Database: ChEA3 tissue library, circulatory
Content: genes co-expressed with the factor in samples of this tissue

Co-expressed genes (300):
POLR3GP2, CTD-2552B11.3, RP11-767C6.1, CTD-2207L17.1, CTD-2396E7.7, MTND1P5, SEC63P2, NCR3, RP11-91J3.1, IL20, TRAV4, RP11-361M10.4, RP3-365I19.2, RPRM, RP1-96H9.5, NDUFAF4P1, RP11-32B5.1, RP11-134L4.2, IGHV1OR15-1, RP11-294C11.4, AC103563.2, B3GNTL1P1, RP11-366I13.3, RPL7P53, CTBP2P1,
IZUMO3, ELL2P2, TRAJ34, RP11-119J18.1, AC009502.1, DLGAP2, OR13D1, RP11-804M7.2, IBSP, RP1-90J20.10, PRELID2P1, MTND6P11, FAM170B, AL139333.1, AC008984.6, RPL23AP93, PLEKHA3P1, LLPAC-136A2.1, RP4-810F7.1, RP11-115N12.1, LL22NC03-24A12.9, CTB-161J7.1, KCNE2, RP11-23B5.2, TOMM20P2,
OR6C75, SPHAR, UPK3A, RPL7P51, RP11-293F5.8, NF1P2, SPAG6, TRIM80P, AMD1P3, DLEU7, RNASE3, EIF4A3P1, RP11-290L1.7, RP11-479A21.1, RP11-506B6.5, RP11-696F10.1, TUBBP11, USP9YP34, OR7E10P, IGLV2-28, CNMD, POM121L3P, LGALS13, AC008850.3, TRBV20-1,
USF1P1, RP4-591B8.2, IGHVII-74-1, SLC27A2, UBE2V1P8, WI2-2334D6.1, RAET1M, ZSWIM2, BOLA3P3, HMGB3P7, MYRFL, CTD-3148I10.9, XXBAC-BPG34I8.3, RPS2P1, NDUFA5P5, RP11-139K1.2, AMD1P2, ANKRD20A17P, ATP5MGP5, RP11-456P18.2, CHIT1, FXYD4, RBMX2P3, RP11-848D3.4, TRDC,
RP6-43L17.1, EFHC2, PYDC1, INSM1, ATP2B2, CAGE1, OR7E158P, CHCHD2P4, RP11-221H10.1, OR7E41P, DNAI7, RP11-38C17.1, CTD-3051L14.14, TRAPPC2P2, CCNHP1, CLLU1-AS1, UBE3AP2, RPS15AP6, RP11-136H13.2, FTLP19, RP4-595K12.2, OCSTAMP, KIR3DL2, RPLP1P11, RP11-925D8.3,
PDE6G, ACSM5, LSM3P5, MUCL1, RP11-274M17.2, C11orf98P1, AURKC, TCP10L3, DNAJC19P9, RP11-794C22.2, RP4-758J24.4, HEY1, RP11-74C1.2, MTND5P9, IGHV3-35, RPS7P3, AC110620.1, FAM177A1P1, KRTAP3-2, CFAP144P2, IGFLR1, RP11-422P24.9, CD300LB, FAM133A, AC005363.9,
RP11-30B1.1, ELOCP21, ZNF101P1, AC109638.1, RP1-152L7.9, SEC63P1, DAZL, RP11-1029F8.1, TMEM26, C3P1, HHLA2, IL26, RP11-440D17.6, RP11-159H10.1, RP11-561B11.1, ASTL, SULT1C3, RP11-1079J22.1, TM4SF19-DYNLT2B, OXER1, HES1, CD83, DCLK3, GCNA, UTS2,
RP11-496I2.4, FTOP1, PFN1P4, CRYBB1, ZNHIT1P1, AC017104.4, RP11-251G23.2, RP3-486I3.4, SIGLEC5, ARC, RP11-175E9.2, IL12A, TRAV20, CD5L, DDX43, RP11-136B18.1, RP1-13D10.3, VMO1, GUCY1B2, PCOTH, SNX10, RP3-369A17.2, BP-2189O9.2, RP11-267M23.7, REXO1L6P,
CHCHD2P6, BIN2P1, GUCY2D, TMPRSS11D, CD80, NDUFB4P11, RP11-353N4.5, RP11-40C6.2, RP11-649E7.8, AC010184.1, RP11-294J22.5, UNCX, RPL12P5, KLF10, RP11-361A23.2, TRAV6, DNAJB1, RP11-686D22.10, ENTHD1, HSPE1P3, HIGD1B, HSPE1P4, CEP19, TNNI2, LIPT2,
SPP1, KRT18P5, CTA-714B7.4, ACSM5P1, HSPA6, RP11-368J21.3, ISCA1P1, AC009238.6, GADD45B, HMGB3P26, DNAJC12, CLCA3P, PPIAL4C, CD300LF, RP11-689E3.2, RP11-101E19.7, CTD-2262B20.1, SPINK6, NFKBIA, RP11-341D18.6, RP11-756G12.1, AC011998.4, MTCO2P2, SIGLEC7, CKAP2P1,
FTLP5, RAB39B, FOS, IRX2, KRTAP10-11, CAMTA1, CLEC4M, DLX5, MMP12, HMGB1P21, IL2RA, RP5-837J1.1, CHST13, RGS17P1, RBP5, IRGM, RPL5P28, ATP5MFP1, MTND5P24, CTD-2012J19.2, RP3-465N24.5, CA2, TXNP3, RP11-12A2.1, ALKAL2,
CTC-554D6.1, HLA-DRB7, NACA3P, VRTN, PRPF38AP2, RP1-308E4.1, RP11-754I20.3, APOC1, AL078584.1, SRSF10P1, FARSBP1, FTLP2, GHSR, RP11-255M6.1, RP11-119H12.4, AC006978.6, SLC4A10, RPL29P23, RP11-388K12.3, AP000580.1, FOLR2, HMGB1P3, FSTL4, THEM7P, FFAR3
